Organism: Mus musculus
Source: miEAA, Cellular miRNAome Highly expressed mature

microRNAs (15):
mmu-miR-127-3p, mmu-miR-22-3p, mmu-miR-181a-5p, mmu-miR-92a-3p, mmu-let-7c-5p, mmu-miR-100-5p, mmu-miR-30a-5p, mmu-miR-143-3p, mmu-miR-222-3p, mmu-miR-10a-5p, mmu-miR-26a-5p, mmu-miR-27a-3p, mmu-miR-10b-5p, mmu-let-7f-5p, mmu-miR-21a-5p

microRNA set: Highly expressed in Myoblast fetal
